gei-8 (Nuclear receptor corepressor 1)
Caenorhabditis elegans, TFLink, small- and large-scale evidence

Targets (3):
- rpl-35 (Large ribosomal subunit protein uL29)
- cdc-48.1 (Transitional endoplasmic reticulum ATPase homolog 1)
- cbp-1 (Protein cbp-1)
